Organism: Homo sapiens
Source: Probes & Drugs

Targets (13):
- ALDH1A1 (aldehyde dehydrogenase 1 family member A1): biochemical pActivity 4.6
- CYP1A2 (cytochrome P450 family 1 subfamily A member 2): biochemical pActivity 5.95
- CYP2C19 (cytochrome P450 family 2 subfamily C member 19): biochemical pActivity 4.8
- CYP2C9 (cytochrome P450 family 2 subfamily C member 9): biochemical pActivity 5.5
- CYP2D6 (cytochrome P450 family 2 subfamily D member 6 (gene/pseudogene)): biochemical pActivity 4.8
- CYP3A4 (cytochrome P450 family 3 subfamily A member 4): biochemical pActivity 5.65
- FTL (ferritin light chain): biochemical pActivity 4.55
- HPGD (15-hydroxyprostaglandin dehydrogenase): biochemical pActivity 4.85
- HSD17B10 (hydroxysteroid 17-beta dehydrogenase 10): biochemical pActivity 4.65
- KDM4E (lysine demethylase 4E): biochemical pActivity 4.65
- PKM (pyruvate kinase M1/2): biochemical pActivity 4.95
- POLB (DNA polymerase beta): biochemical pActivity 4.25
- TSHR (thyroid stimulating hormone receptor): biochemical pActivity 4.7

Compound: PD228315
